Organism: Danio rerio
Source: Gene Ontology annotations
Aspect: cellular component
Evidence codes: IBA biological aspect of ancestor; IEA electronic annotation; ISS sequence or structural similarity

Genes annotated directly (3):
- ndc80: part of, IEA; ISS; IBA
- nuf2: part of, IEA; ISS; IBA
- spc24: part of, ISS; IBA

GO term: Ndc80 complex
An essential outer kinetochore complex involved in the attachment of microtubule ends to the chromosomes during mitosis.
Identifier: GO:0031262
Synonyms: Nuf2-Ndc80 complex
Parent terms: is a protein-containing complex; part of outer kinetochore
